Organism: Canis lupus familiaris
Source: Gene Ontology annotations
Aspect: biological process
Evidence codes: IEA electronic annotation; ISS sequence or structural similarity

Genes annotated directly (2):
- MACO1 (macoilin 1): involved in, IEA; ISS
- P2RY11 (purinergic receptor P2Y11): involved in, IEA

GO term: neuronal signal transduction
The process in which an activated neuronal cell receptor conveys information down a signaling pathway, resulting in a change in the function or state of a cell. This process may be intracellular or intercellular.
Identifier: GO:0023041
Parent terms: is a signal transduction
